macular degeneration, X-linked atrophic
Homo sapiens, GenCC gene-disease validity submissions

Identifier: MONDO:0010443

Genes (1):
- RPGR (retinitis pigmentosa GTPase regulator): limited (x-linked, G2P) PMID:12160730
